# long QT syndrome 15

Organism: Homo sapiens
Source: Rat Genome Database disease ontology annotations
Evidence codes: IAGP association of genotype and phenotype

A long QT syndrome that has material basis in dominant inheritance of mutation in the CALM2 gene on chromosome 2p21.

Genes annotated directly (1):
- CALM2 (calmodulin 2): IAGP from ClinVar; IAGP from OMIM; IAGP from ClinVar PMID:11569915; 5 more

Identifier: DOID:0110656
Synonyms: LQT15
Parent terms: is a autosomal dominant disease; is a long QT syndrome
